muscle contraction (GO:0006936)
Caenorhabditis elegans, WormEnrichr library GO Biological Process 2018

Set type: genes annotated to a Gene Ontology biological process

Genes (22):
pat-10, tnt-2, tni-4, tnt-3, tni-1, unc-54, fat-3, egl-2, tnt-4, myo-1, tni-3, twk-18, unc-26, unc-58, inpp-1, mup-2, jph-1, itr-1, unc-27, unc-22, gon-14, lev-11
